12554860
Homo sapiens, miEAA, miRBase Pubmed precursor

microRNAs (26):
- hsa-let-7a-1
- hsa-let-7a-2
- hsa-let-7a-3
- hsa-mir-106a
- hsa-mir-124-1
- hsa-mir-124-2
- hsa-mir-124-3
- hsa-mir-15a
- hsa-mir-15b
- hsa-mir-17
- hsa-mir-181a-1
- hsa-mir-181a-2
- hsa-mir-183
- hsa-mir-19a
- hsa-mir-19b-1
- hsa-mir-19b-2
- hsa-mir-20a
- hsa-mir-21
- hsa-mir-224
- hsa-mir-27b
- hsa-mir-29a
- hsa-mir-29c
- hsa-mir-34a
- hsa-mir-92a-1
- hsa-mir-92a-2
- hsa-mir-93
